# negative regulation of heart induction by canonical Wnt signaling pathway (GO:0003136)

Organism: Homo sapiens
Source: miEAA, GO Annotations indirect mature

microRNAs (8):
hsa-miR-103a-3p hsa-miR-128-1-5p hsa-miR-128-3p hsa-miR-132-3p hsa-miR-15a-5p hsa-miR-16-5p hsa-miR-181a-5p hsa-miR-491-5p
